Organism: Homo sapiens
Source: ChEA3 tissue library, other lower GI
Content: genes co-expressed with the factor in samples of this tissue

Co-expressed genes (300):
BUB1B LMNB1 CCNA2 NCAPG2 RACGAP1 NCAPG MELK ZNF367 KIF11 TMPO MSH2 DTL CIP2A E2F7 NPM1 GAS2L3 CEP55 ASPM NDC1 SMC4 ARHGAP11A DLGAP5 KIF20B DNA2 WDHD1
HMMR PLK4 LIN9 TICRR RAD21 CENPE TOP2A NUDT21 SMC2 TTK RMI2 FUBP1 FANCI SKP2 CDK1 RBBP4 AMOT SRSF1 KIF23 KNL1 EZH2 KIF15 TOPBP1 FIGNL1 KIF14
DEK ZNF711 ANLN FBXO5 DEPDC1 RFC3 FAM111B LANCL1 CENPI SPIN4 DCLRE1A PCNA SNX5 CDCA2 NUP54 HSPA4 CPSF6 FAM111A SMARCA5 ZNF146 EIF2S3 SHCBP1 H2AZ2 TOP2B ERCC6L
TARBP1 RRM1 HLTF PSIP1 ECT2 NEMP1 HNRNPK G3BP1 EXO1 XPO1 RTKN2 HMGN1 GPD2 CRISPLD1 BRIP1 STT3B RAD51AP1 SPAST HSPD1 RBL1 GPAM MYEF2 SLC25A40 SMC3 CMTR2
RCN2 ZFP62 POLA1 SUZ12 CCDC14 DPY19L3 AGGF1 HNRNPU NSUN7 DDIAS LEMD3 MIS18BP1 TCERG1 SRP9 SCARB2 USP1 RBM27 IQCB1 FAM117B NAB1 MSH6 SRSF3 G3BP2 WDR36 DSCC1
PUM2 IMPACT TRIM24 CANX ZWILCH YES1 SKA3 EIF3E SCD5 CDC23 KIF18A DARS2 RPRD1A CDCA7 CEP78 CHML ANP32E ARL5B HS2ST1 ZNF300 MIB1 RBBP9 ZNF770 NEDD1 CAND1
ZNF24 EIF4B HP1BP3 PHF10 DCPH1 AGPS RBM26 AGL POLQ NUF2 SLC27A6 ISOC1 CNOT6 SPRED1 PAXBP1 ARHGAP19 GPSM2 ATAD2 HECTD2 GMPS CASD1 DIPK2A KLHL15 ZDHHC20 NADK2
SMARCAD1 QSER1 ABCE1 BCLAF1 INTS6L HSP90B1 PPAT MPHOSPH9 RMI1 MCOLN3 MTX3 TLK1 PHF6 ITGA6 GXYLT1 ASF1A RFWD3 EDAR SP3 THOC1 HASPIN GDAP1 AZIN1 NUCKS1 SRSF10
SLC18B1 LRPPRC NHLRC3 ZSCAN29 ZNF887P DLG1 URI1 API5 EPM2AIP1 GABPA TCAF1 IREB2 NUP50 TMEM123 MSL2 SPIN1 SMAD4 GRB14 HDAC2 NUP107 MCM8 ZNF354C MANEA ZNF664 KLHDC10
GDI2 SCML2 PPP4R3B TIA1 CCNE2 DCK ZMYND11 DNAJC10 TASOR PGAP1 NAA30 C18orf54 SCML1 FANCL LMBRD2 NHLRC2 CKAP2L ZBTB41 BRWD3 ZNF189 BUB1 CPNE3 IPO5 SET HSD17B12
METTL9 NFYA KNTC1 G2E3 PAIP1 SOS1 NUP133 ZNF780B ZFP1 DESI2 ZNF117 PIK3C2A TOMM70 DCAF16 ZNF12 TMEM170B BRCA2 SLC25A36 SMIM15 APAF1 C21orf91 ERI2 TMEFF1 POLR2B NUSAP1
UBA2 C2CD5 MBTD1 IPO11 DZIP3 FMR1 BORA PDIK1L RMND5A MATR3 UBA6 MEX3C PNRC2 ATF2 HAUS6 INTS2 RUMY4 GLCE ZNF207 UBA5 RBAK FAR1 FANCB SYNCRIP NAP1L3

Transcription factor: E2F8 (E2F transcription factor 8)
